# protein kinase binding

Organism: Mus musculus
Source: Gene Ontology annotations
Aspect: molecular function
Evidence codes: IBA biological aspect of ancestor; IDA direct assay; IEA electronic annotation; IPI physical interaction; ISO sequence orthology; ISS sequence or structural similarity

Binding to a protein kinase, any enzyme that catalyzes the transfer of a phosphate group, usually from ATP, to a protein substrate.

Genes annotated directly (132):
- Acta2 (actin alpha 2, smooth muscle, aorta): enables, IPI with UniProtKB:Q5S007 (occurs in brain) PMID:21307259
- Akap7 (A kinase anchor protein 7): enables, IDA PMID:12804576
- Akt1 (Akt serine/threonine kinase 1): enables, IPI with Gsk3b PMID:22057101; ISO
- Ap1b1 (adaptor protein complex AP-1, beta 1 subunit): enables, IPI with UniProtKB:Q5S007 (occurs in brain) PMID:21307259
- Ap2a1 (adaptor-related protein complex 2, alpha 1 subunit): enables, IPI with UniProtKB:Q5S007 (occurs in brain) PMID:21307259; IEA
- Ap2a2 (adaptor-related protein complex 2, alpha 2 subunit): enables, IPI with UniProtKB:Q5S007 (occurs in brain) PMID:21307259; IEA
- Apc (APC, WNT signaling pathway regulator): enables, IPI with Gsk3b PMID:28057765; ISO
- App (amyloid beta precursor protein): enables, IPI with UniProtKB:O75116 (occurs in cerebral cortex neuron; occurs in dentate gyrus molecular layer; occurs in parietal cortex) PMID:24305806
- Arhgef7 (Rho guanine nucleotide exchange factor): enables, IPI with Lrrk2 PMID:21048939; ISO
- Atp1b1 (ATPase, Na+/K+ transporting, beta 1 polypeptide): enables, IPI with UniProtKB:A2AAJ9 PMID:23392350
- Axin1 (axin 1): enables, IPI with UniProtKB:P49841 PMID:10318824; IPI with Hipk2 (has input Hipk2) PMID:15526030; IPI with Lrrk2 (occurs in cytoplasm; occurs in brain) PMID:22899650; IBA; 1 more
- Bcl2l11 (BCL2 like 11): enables, IPI with Gsk3a (part of cellular response to glucocorticoid stimulus) PMID:20371704; IPI with Gsk3b (part of cellular response to glucocorticoid stimulus) PMID:20371704
- Brsk1 (BR serine/threonine kinase 1): enables, IPI with Stk11 PMID:17482548
- Brsk2 (BR serine/threonine kinase 2): enables, IPI with Stk11 PMID:17482548
- Cadps (Ca2+-dependent secretion activator): enables, IPI with UniProtKB:Q5S007 (occurs in brain) PMID:21307259
- Cav1 (caveolin 1, caveolae protein): enables, IPI with Src (occurs in heart left ventricle; occurs in cardiac muscle cell) PMID:25017399; IBA; IEA; ISO
- Cav2 (caveolin 2): enables, IDA PMID:12091389; IPI with Src (occurs in lung) PMID:12091389; IBA
- Ccna2 (cyclin A2): enables, IPI with Cdk2 (has input Cdk2) PMID:11981756; IEA; ISO
- Ccnd1 (cyclin D1): enables, IPI with Cdk4 PMID:19767775; ISO; IEA
- Ccnd3 (cyclin D3): enables, IPI with Cdk4 (has input Cdk4) PMID:23109711; ISO; IEA
- Ccne1 (cyclin E1): enables, IPI with Cdk2 (has input Cdk2) PMID:11981756; ISO; IEA
- Ccnt1 (cyclin T1): enables, IDA PMID:22547058
- Cd24a (CD24a antigen): enables, ISS; IEA; ISO; ISS PMID:8753773
- Cd28 (CD28 antigen): enables, IPI with Lck (has input Lck) PMID:21245484
- Cdc42 (cell division cycle 42): enables, IPI with Lrrk2 PMID:21048939; IBA; IEA; ISO
- Cdh2 (cadherin 2): enables, IPI with UniProtKB:A2AAJ9 PMID:23392350; ISO
- Cdk12 (cyclin dependent kinase 12): enables, IDA PMID:22547058; IEA
- Cdk13 (cyclin dependent kinase 13): enables, IDA PMID:22547058; IEA
- Cdk5r1 (cyclin dependent kinase 5, regulatory subunit 1): enables, IPI with Cdk5 PMID:19118186; IBA; ISO; IEA
- Cdk9 (cyclin dependent kinase 9): enables, IDA PMID:22547058
- Cdkn2c (cyclin dependent kinase inhibitor 2C): enables, IPI with Cdk4 (has input Cdk4) PMID:7739547; IPI with Cdk6 (has input Cdk6) PMID:7739547; IEA; ISO
- Cdkn2d (cyclin dependent kinase inhibitor 2D): enables, IPI with Cdk4 (has input Cdk4) PMID:7739547; IPI with Cdk6 (has input Cdk6) PMID:7739547; IEA; ISO
- Cenpe (centromere protein E): enables, IPI with Bub1b PMID:12925705
- Cimap3 (ciliary microtubule associated protein 3): enables, IPI with UniProtKB:O14965 PMID:20643351; IEA; ISO
- Cltc (clathrin heavy chain): enables, IPI with UniProtKB:Q5S007 (occurs in brain) PMID:21307259
- Cry1 (cryptochrome circadian regulator 1): enables, IPI with Prkaa1 PMID:19833968; IPI with Prkaa2 PMID:19833968
- Cry2 (cryptochrome circadian regulator 2): enables, IPI with Dyrk1a PMID:20123978; IPI with Gsk3b PMID:20123978
- Ctnnb1 (catenin beta 1): enables, IPI with Lrrk2 (occurs in cytoplasm; occurs in brain) PMID:22899650
- Dab2ip (disabled 2 interacting protein): enables, IPI with Ern1 (happens during response to endoplasmic reticulum stress) PMID:18281285; IEA; ISO
- Dnajc3 (DnaJ heat shock protein family (Hsp40) member C3): enables, IDA PMID:25329545; IPI with Eif2ak4 PMID:25329545
- Dnm1 (dynamin 1): enables, IPI with UniProtKB:Q5S007 (occurs in brain) PMID:21307259
- Dok7 (docking protein 7): enables, IDA PMID:20603078; IEA; IBA; ISO
- Dpysl2 (dihydropyrimidinase-like 2): enables, IPI with Gsk3b PMID:22057101
- Dusp3 (dual specificity phosphatase 3 (vaccinia virus phosphatase VH1-related)): enables, ISO PMID:22572157
- Dvl1 (dishevelled segment polarity protein 1): enables, IPI with Lrrk2 PMID:22899650; ISO; IEA
- Dvl2 (dishevelled segment polarity protein 2): enables, IPI with UniProtKB:P49674 PMID:17244647; IPI with Csnk1e PMID:17244647
- Elp2 (elongator acetyltransferase complex subunit 2): enables, IDA PMID:10954736
- Fbxo7 (F-box protein 7): enables, IPI with Cdk6 (has input Cdk6) PMID:21652635; IEA; IBA; ISO
- Fgr (FGR proto-oncogene, Src family tyrosine kinase): enables, IDA PMID:11672534; IPI with Syk PMID:11672534
- Gprc5b (G protein-coupled receptor, family C, group 5, member B): enables, IPI with Fyn PMID:23169819; ISO; IBA
- Gsk3b (glycogen synthase kinase 3 beta): enables, IPI with Lrrk2 (occurs in cytoplasm; occurs in brain) PMID:22899650; ISO; IEA
- Hdac4 (histone deacetylase 4): enables, IPI with Sik1 PMID:17468767
- Hdac5 (histone deacetylase 5): enables, IPI with Sik1 PMID:17468767
- Hsp90ab1 (heat shock protein 90 alpha (cytosolic), class B member 1): enables, IPI with Cdk5 (occurs in brain) PMID:17517623
- Ibtk (inhibitor of Bruton agammaglobulinemia tyrosine kinase): enables, ISO; IBA; IEA
- Il12rb2 (interleukin 12 receptor, beta 2): enables, IPI with Jak2 (has input Jak2) PMID:11489994
- Iqsec1 (IQ motif and Sec7 domain 1): enables, IPI with Map4k4 (occurs in keratinocyte) PMID:25490267
- Irf5 (interferon regulatory factor 5): enables, IPI with Ikbkb PMID:25326420; IEA; ISO
- Irs1 (insulin receptor substrate 1): enables, IDA PMID:14733908; ISO
- Irs2 (insulin receptor substrate 2): enables, IDA PMID:14733908
- Itgb1bp1 (integrin beta 1 binding protein 1): enables, IDA PMID:16741948
- Kat2b (K(lysine) acetyltransferase 2B): enables, IPI with Cdk2 PMID:19773423
- Ksr1 (kinase suppressor of ras 1): enables, IPI with Braf, UniProtKB:Q02750 PMID:21441104
- Lime1 (Lck interacting transmembrane adaptor 1): enables, IPI with Lyn (has input Lyn) PMID:16249387; IPI with Pik3r1 (has input Pik3r1) PMID:16249387; IBA
- Lipe (lipase E, hormone sensitive type): enables, IPI with Prkaa1 PMID:15878856
- Lsm2 (LSM2 homolog, U6 small nuclear RNA and mRNA degradation associated): enables, IDA PMID:8851885
- Map2k3 (mitogen-activated protein kinase kinase 3): enables, IPI with Map3k5 PMID:18948261; IEA; ISO
- Map3k5 (mitogen-activated protein kinase kinase kinase 5): enables, IPI with Melk PMID:18948261
- Mapk4 (mitogen-activated protein kinase 4): enables, IPI with Mapkapk5 PMID:16973613
- Mapk6 (mitogen-activated protein kinase 6): enables, IPI with Mapkapk5 PMID:15577943
- Mapk8ip1 (mitogen-activated protein kinase 8 interacting protein 1): enables, IPI with Mapk8 PMID:11562351
- Mapkap1 (mitogen-activated protein kinase associated protein 1): enables, ISS (has input Pink1); IEA; ISO
- Mapre2 (microtubule-associated protein, RP/EB family, member 2): enables, IPI with Map4k4 (occurs in keratinocyte; occurs in focal adhesion) PMID:25490267
- Mapt (microtubule-associated protein tau): enables, IPI with Fyn (occurs in oligodendrocyte; occurs in membrane raft; positively regulates glial cell projection elongation; occurs in extrinsic component of plasma membrane) PMID:11826099; IPI with Dyrk1a (occurs in brain) PMID:17906291; IPI with Dyrk1a PMID:20736167; ISO
- Mef2a (myocyte enhancer factor 2A): enables, IPI with Nlk PMID:17785444
- Mical1 (microtubule associated monooxygenase, calponin and LIM domain containing 1): enables, IDA PMID:25007825
- Mlkl (mixed lineage kinase domain-like): enables, IPI with Ripk3 PMID:24012422; IPI with Ripk3 PMID:24095729
- Nbea (neurobeachin): enables, IDA PMID:11102458; IBA
- Nr3c1 (nuclear receptor subfamily 3, group C, member 1): enables, IPI with Gsk3a PMID:20371704; IEA; ISO
- Nrp1 (neuropilin 1): enables, IPI with Taok2 (occurs in cerebral cortex) PMID:22683681; IPI with UniProtKB:Q9UL54 PMID:22683681
- Nsf (N-ethylmaleimide sensitive fusion protein): enables, IPI with UniProtKB:Q5S007 (occurs in brain) PMID:21307259
- Pax6 (paired box 6): enables, IPI with Hipk2 PMID:16407227
- Piwil1 (piwi-like RNA-mediated gene silencing 1): enables, IPI with Stk31 (has input Stk31) PMID:22205278
- Prkar2b (protein kinase, cAMP dependent regulatory, type II beta): enables, IPI with Lrrk2 PMID:24464040; IPI with UniProtKB:Q5S007 PMID:24464040
- Prkrip1 (Prkr interacting protein 1 (IL11 inducible)): enables, IDA PMID:12679338; IBA
- Pten (phosphatase and tensin homolog): enables, IPI with UniProtKB:Q60806 PMID:20940307
- Ptpn11 (protein tyrosine phosphatase, non-receptor type 11): enables, IPI with Ikbkb (occurs in macrophage; part of cellular response to lipopolysaccharide) PMID:17954568; IPI with Tbk1 (occurs in macrophage; part of cellular response to lipopolysaccharide) PMID:17954568
- Ptprc (protein tyrosine phosphatase receptor type C): enables, IPI with UniProtKB:O60674 PMID:11201744; IPI with Lck (occurs in T cell) PMID:15661907; ISS; IEA; 1 more
- Ptprr (protein tyrosine phosphatase receptor type R): enables, IDA PMID:10601328; IBA
- Rad54l2 (RAD54 like 2 (S. cerevisiae)): enables, IPI with Dyrk1a (has input Dyrk1a) PMID:15199138
- Rb1cc1 (RB1-inducible coiled-coil 1): enables, IPI with Ulk1 PMID:18443221; IPI with Ulk2 PMID:18443221; IBA; IEA; 1 more
- Rela (Rela proto-oncogene, NFKB subunit): enables, IPI with Prkcz PMID:21131967; IEA; ISO
- Rheb (Ras homolog enriched in brain): enables, IPI with Mapkapk5 PMID:21336308
- Rhod (ras homolog family member D): enables, IDA PMID:23454120; IBA
- Rps6ka3 (ribosomal protein S6 kinase A3): enables, IPI with Mapkapk2 PMID:17906627
- Ryr2 (ryanodine receptor 2, cardiac): enables, IPI with UniProtKB:P15791 (occurs in cardiac ventricle) PMID:12676814; IPI with Camk2d (occurs in cardiac ventricle) PMID:12676814
- Sack1a (scaffolding CK1 anchoring protein A): enables, ISS; IBA; IEA; ISO
- Sack1b (scaffolding CK1 anchoring protein B): enables, ISS; IBA; IEA; ISO
- Sash1 (SAM and SH3 domain containing 1): enables, ISO PMID:23776175
- Sfn (stratifin): enables, IDA PMID:10767298; IBA
- Sik1 (salt inducible kinase 1): enables, IPI with Prkaca PMID:12200423; ISO; IEA
- Ski (ski proto-oncogene): enables, ISS; ISO; IEA
- Slc12a6 (solute carrier family 12, member 6): enables, IPI with Tlk2 PMID:27782176; IPI with Pgk1 PMID:27782176; IPI with Oxsr1 PMID:27782176; IPI with Mastl PMID:27782176; 3 more
- Snap91 (synaptosomal-associated protein 91): enables, IPI with UniProtKB:Q5S007 (occurs in brain) PMID:21307259
- Sorbs1 (sorbin and SH3 domain containing 1): enables, IDA PMID:9461600
- Sos1 (SOS Ras/Rac guanine nucleotide exchange factor 1): enables, IPI with Lck (occurs in T cell) PMID:15661907
- Spag16 (sperm associated antigen 16): enables, IPI with Tssk2 PMID:18367677
- Spdya (speedy/RINGO cell cycle regulator family, member A): enables, IPI with UniProtKB:P24033 PMID:15611625; IPI with UniProtKB:P24941 PMID:15611625; IPI with UniProtKB:P35567 PMID:15611625; IPI with Cdk2 (occurs in testis; has input Cdk2) PMID:28031483; 3 more
- Spdye4a (speedy/RINGO cell cycle regulator family, member E4A): enables, IPI with UniProtKB:P24033 PMID:15611625; IPI with UniProtKB:P35567 PMID:15611625; IEA
- Spg11 (SPG11, spatacsin vesicle trafficking associated): enables, IEA; ISO PMID:25365221
- Spred1 (sprouty protein with EVH-1 domain 1, related sequence): enables, IPI with Dyrk1a PMID:20736167; IBA; IEA; ISO
- Spred2 (sprouty-related EVH1 domain containing 2): enables, IPI with Dyrk1a PMID:20736167; IBA; IEA; ISO
- Srebf1 (sterol regulatory element binding transcription factor 1): enables, IPI with Sik1 PMID:19244231; IPI with Prkaa1 PMID:21459323; IPI with Prkaa2 PMID:21459323
- Stat3 (signal transducer and activator of transcription 3): enables, IPI with Nlk PMID:15004007
- Strip1 (striatin interacting protein 1): enables, IPI with UniProtKB:Q9Y5S2 PMID:25743393
- Stx1b (syntaxin 1B): enables, IPI with UniProtKB:Q5S007 (occurs in brain) PMID:21307259
- Sv2a (synaptic vesicle glycoprotein 2a): enables, IPI with UniProtKB:Q5S007 (occurs in brain) PMID:21307259
- Syk (spleen tyrosine kinase): enables, IPI with Fgr PMID:11672534
- Syn1 (synapsin I): enables, IPI with UniProtKB:Q5S007 (occurs in brain) PMID:21307259
- Tprkb (Tp53rk binding protein): enables, IEA; ISO; ISO PMID:12659830
- Tpx2 (TPX2, microtubule-associated): enables, IPI with UniProtKB:O14965 PMID:18663142; ISO; IEA
- Traf3 (TNF receptor-associated factor 3): enables, IPI with UniProtKB:Q99558 PMID:17158868
- Traf4 (TNF receptor associated factor 4): enables, IPI with Map3k4 PMID:16157600
- Trap1 (TNF receptor-associated protein 1): enables, ISS; IBA; ISO; IEA
- Trib3 (tribbles pseudokinase 3): enables, IPI with Akt1 PMID:12791994; IPI with Akt2 PMID:12791994; ISS; IEA; 1 more
- Trim6 (tripartite motif-containing 6): enables, IPI with Ikbke (occurs in lung; part of cellular response to virus) PMID:24882218; IBA; IEA; ISO
- Trpv4 (transient receptor potential cation channel, subfamily V, member 4): enables, IPI with UniProtKB:P07948 PMID:12538589; IEA; ISO
- Tsks (testis-specific serine kinase substrate): enables, IPI with Tssk2 PMID:18533145; IEA; ISO
- Ulk1 (unc-51 like kinase 1): enables, IPI with Prkaa1 PMID:21258367; IPI with Mtor PMID:21258367
- Vrk1 (vaccinia related kinase 1): enables, IEA; ISO PMID:22572157
- Vrk2 (vaccinia related kinase 2): enables, IEA; ISO PMID:22572157
- Zfyve26 (zinc finger, FYVE domain containing 26): enables, IEA; ISO PMID:25365221

Genes annotated directly: enables, ISO (145):
- Lin7b (lin-7 homolog B, crumbs cell polarity complex component)
- Mtor (mechanistic target of rapamycin kinase)
- Ank2 (ankyrin 2, brain)
- Ctbp2 (C-terminal binding protein 2)
- Tcl1b5 (T cell leukemia/lymphoma 1B, 5)
- Insr (insulin receptor)
- Map2k7 (mitogen-activated protein kinase kinase 7)
- Rgs4 (regulator of G-protein signaling 4)
- Camk2b (calcium/calmodulin-dependent protein kinase II, beta)
- Xbp1 (X-box binding protein 1)
- Taok1 (TAO kinase 1)
- Arhgdia (Rho GDP dissociation inhibitor alpha)
- Prkcz (protein kinase C, zeta)
- Cdc5l (cell division cycle 5-like)
- Pam (peptidylglycine alpha-amidating monooxygenase)
- Cib1 (calcium and integrin binding 1)
- Cd2 (CD2 antigen)
- Trim43b (tripartite motif-containing 43B)
- Ms4a2 (membrane-spanning 4-domains, subfamily A, member 2)
- Ppp1r15a (protein phosphatase 1, regulatory subunit 15A)
- Dcx (doublecortin)
- Pdpk1 (3-phosphoinositide dependent protein kinase 1)
- Gstp2 (glutathione S-transferase, pi 2)
- Nme1 (NME/NM23 nucleoside diphosphate kinase 1)
- Tcl1b2 (T cell leukemia/lymphoma 1B, 2)
- Apba1 (amyloid beta precursor protein binding family A member 1)
- Frmd5 (FERM domain containing 5)
- Tcf7l2 (transcription factor 7 like 2, T cell specific, HMG box)
- Gria2 (glutamate receptor, ionotropic, AMPA2 (alpha 2))
- Map3k2 (mitogen-activated protein kinase kinase kinase 2)
- Igtp (interferon gamma induced GTPase)
- Gstp1 (glutathione S-transferase, pi 1)
- Trim43c (tripartite motif-containing 43C)
- Src (src proto-oncogene, non-receptor tyrosine kinase)
- Pola1 (polymerase (DNA directed), alpha 1)
- Myh9 (myosin, heavy polypeptide 9, non-muscle)
- Map2 (microtubule-associated protein 2)
- Gstm1 (glutathione S-transferase, mu 1)
- Stxbp1 (syntaxin binding protein 1)
- Ep300 (E1A binding protein p300)
- Cblb (Cbl proto-oncogene b)
- Slc12a5 (solute carrier family 12, member 5)
- Cdc5lrt8 (cell division cycle 5 like, retrotransposed 8)
- Irgm1 (immunity-related GTPase family M member 1)
- Slc12a7 (solute carrier family 12, member 7)
- Mapk1 (mitogen-activated protein kinase 1)
- Rptor (regulatory associated protein of MTOR, complex 1)
- Ccnk (cyclin K)
- Ccnt2 (cyclin T2)
- Jup (junction plakoglobin)
- Prkra (protein kinase, interferon inducible double stranded RNA dependent activator)
- Tcl1b4 (T cell leukemia/lymphoma 1B, 4)
- Ercc6l2 (excision repair cross-complementing rodent repair deficiency, complementation group 6 like 2)
- Cyld (CYLD lysine 63 deubiquitinase)
- Kidins220 (kinase D-interacting substrate 220)
- Akap1 (A kinase anchor protein 1)
- Slc12a2 (solute carrier family 12, member 2)
- Tbc1d14 (TBC1 domain family, member 14)
- Ceacam1 (CEA cell adhesion molecule 1)
- Tsacc (TSSK6 activating co-chaperone)
- Ghr (growth hormone receptor)
- Rps6 (ribosomal protein S6)
- Cd44 (CD44 antigen)
- Prc1 (protein regulator of cytokinesis 1)
- Kcnh1 (potassium voltage-gated channel, subfamily H (eag-related), member 1)
- Pfkfb2 (6-phosphofructo-2-kinase/fructose-2,6-biphosphatase 2)
- mt-Nd2 (NADH dehydrogenase 2, mitochondrial)
- Ikbkb (inhibitor of kappaB kinase beta)
- Ptprk (protein tyrosine phosphatase receptor type K)
- Pbp2 (phosphatidylethanolamine binding protein 2)
- Pebp1 (phosphatidylethanolamine binding protein 1)
- Cacnb3 (calcium channel, voltage-dependent, beta 3 subunit)
- Golga2 (golgin A2)
- Cdc5lrt9 (cell division cycle 5 like, retrotransposed 9)
- Llgl1 (LLGL1 scribble cell polarity complex component)
- Ccr5 (C-C motif chemokine receptor 5)
- Irgm2 (immunity-related GTPase family M member 2)
- Aurka (aurora kinase A)
- Dnm2 (dynamin 2)
- Tom1l2 (target of myb1-like 2 (chicken))
- Map3k1 (mitogen-activated protein kinase kinase kinase 1)
- Myo5a (myosin VA)
- Kcnq3 (potassium voltage-gated channel, subfamily Q, member 3)
- Pxn (paxillin)
- Akap5 (A kinase anchor protein 5)
- Cit (citron)
- Bcar1 (breast cancer anti-estrogen resistance 1)
- Arhgap33 (Rho GTPase activating protein 33)
- Aatf (apoptosis antagonizing transcription factor)
- Sipa1l1 (signal-induced proliferation-associated 1 like 1)
- Musk (muscle, skeletal, receptor tyrosine kinase)
- Lims1 (LIM and senescent cell antigen-like domains 1)
- Pla2g6 (phospholipase A2, group VI)
- Fmr1 (fragile X messenger ribonucleoprotein 1)
- Daxx (Fas death domain-associated protein)
- Rps18 (ribosomal protein S18)
- Kif13b (kinesin family member 13B)
- Tcl1b1 (T cell leukemia/lymphoma 1B, 1)
- Grin2a (glutamate receptor, ionotropic, NMDA2A (epsilon 1))
- Plcg1 (phospholipase C, gamma 1)
- Syngap1 (synaptic Ras GTPase activating protein 1 homolog (rat))
- Foxm1 (forkhead box M1)
- Usp37 (ubiquitin specific peptidase 37)
- Prkce (protein kinase C, epsilon)
- Strn3 (striatin, calmodulin binding protein 3)
- Gsk3a (glycogen synthase kinase 3 alpha)
- Ccne2 (cyclin E2)
- Ceacam2 (CEA cell adhesion molecule 2)
- Atp1a1 (ATPase, Na+/K+ transporting, alpha 1 polypeptide)
- Parn (poly(A)-specific ribonuclease (deadenylation nuclease))
- Ctnnd1 (catenin delta 1)
- Rps19 (ribosomal protein S19)
- Thy1 (thymus cell antigen 1, theta)
- Irak1 (interleukin-1 receptor-associated kinase 1)
- Gria1 (glutamate receptor, ionotropic, AMPA1 (alpha 1))
- Chrna7 (cholinergic receptor, nicotinic, alpha polypeptide 7)
- Pik3r1 (phosphoinositide-3-kinase regulatory subunit 1)
- Egfr (epidermal growth factor receptor)
- Ttn (titin)
- Tcl1b3 (T cell leukemia/lymphoma 1B, 3)
- Bcl11a (BCL11 transcription factor A)
- Mavs (mitochondrial antiviral signaling protein)
- Ppp2ca (protein phosphatase 2 (formerly 2A), catalytic subunit, alpha isoform)
- Nos2 (nitric oxide synthase 2, inducible)
- Ncs1 (neuronal calcium sensor 1)
- Ptprj (protein tyrosine phosphatase receptor type J)
- Plk2 (polo like kinase 2)
- Ifnar2 (interferon (alpha and beta) receptor 2)
- Tcl1 (T cell lymphoma breakpoint 1)
- Cacnb2 (calcium channel, voltage-dependent, beta 2 subunit)
- Sh3gl2 (SH3-domain GRB2-like 2)
- Rims1 (regulating synaptic membrane exocytosis 1)
- Ptk2 (PTK2 protein tyrosine kinase 2)
- Parp1 (poly (ADP-ribose) polymerase family, member 1)
- Mlxipl (MLX interacting protein-like)
- Bicd1 (BICD cargo adaptor 1)
- Ppp1r9a (protein phosphatase 1, regulatory subunit 9A)
- Cd8a (CD8 subunit alpha)
- Cdk5 (cyclin dependent kinase 5)
- Dele1 (DAP3 binding cell death enhancer 1)
- Trim43a (tripartite motif-containing 43A)
- Cacnb1 (calcium channel, voltage-dependent, beta 1 subunit)
- Tns2 (tensin 2)
- Pak1 (p21 (RAC1) activated kinase 1)
- Rapgef2 (Rap guanine nucleotide exchange factor (GEF) 2)

Genes annotated directly: enables, ISO; IEA (35):
Cd4, Rgs14, Bad, Rgcc, Ccnb1, Stx17, Agap2, Abl1, Gata4, Ccnd2, Hspb6, Prkaca, Stk39, Cbl, Traf2, Tesk1, Tbr1, Cdkn2a, Qars1, Ppme1, Atp2b4, Prkn, Casr, Cacnb4, Wnk1,
Prkcd, Prlr, Mag, Agtr1a, Elavl1, Rab8a, Map2k1, E2f1, Cd6, Cnksr2

Genes annotated directly: enables, IEA; ISO (146):
Hsf1, Acvrl1, Wars1, Gata6, Rab11fip2, Plcg2, Sqstm1, Fermt2, Tnni3, Ppp1cc, Cdc25a, Ywhaz, Cd226, Cdkn1a, Tbl2, Chek2, Smad1, Bcl2l1, Rffl, Cdc25c, Telo2, Mtcp1, Cdk5rap3, Relb, Sufu,
Ankra2, Trp73, Utrn, Hif1a, Adra2a, Eef1a2, Bag5, Calm3, Rbbp6, Cdc37, Fbxw5, Tom1l1, Exoc2, Tpcn2, Rnf138, Sting1, Pram1, Il15ra, Pkd1, Hspb1, Cpap, Calm2, Prdx3, Racgap1, Rps7,
Trib1, Hnrnpa0, Hdac7, Lat, Tuba4a, Npm1, Lax1, Oxsr1, Cep43, Scn5a, Mvp, Cdkn1b, Foxo3, Cspg4, Atg13, Trip4, Cdkn2b, Irak4, Atf2, Pdgfrb, Kif20a, Smad3, Gcsam, Grb7, Ticam1,
Dctn1, Myh6, Kiz, Tex14, Spry2, Adipor1, Ilk, Irak3, Unc5c, Maml1, Socs1, Lats1, Ufl1, Cep152, Pak2, Grb2, Fzd5, Rcc2, Zfp36, Ptn, Map3k12, Zbtb4, Becn1, Esr1, Cntln,
Dctn2, Eef1a1, Skap1, Acsl3, Macroh2a1, Lck, Stk11ip, Nefh, Fbxo5, Ptpn6, Rps3, Blnk, Was, Sike1, Iqgap1, Kif14, Atf4, Nr4a3, Rad9a, Kcna5, Cdc25b, Pih1d1, Wdr45, Vdac1, Usf1,
Cirsr, Ppp1r12a, Tfrc, Pgam1, Cep68, Errfi1, Zc3hc1, Gskip, Bcl2l14, Ptpn23, Eef2, Epha1, Ppp1cb, Msn, Smcr8, Add2, Plk1, Rictor, Map2k6, Calm1, Hcls1

Genes annotated directly: enables, IBA (32):
- Actbl2 (actin, beta-like 2)
- Acte1 (actin, epsilon 1)
- Actg1 (actin, gamma, cytoplasmic 1)
- Atg101 (autophagy related 101)
- Cdk5r2 (cyclin dependent kinase 5, regulatory subunit 2)
- Dlg2 (discs large MAGUK scaffold protein 2)
- Dlg3 (discs large MAGUK scaffold protein 3)
- Lrba (LPS-responsive beige-like anchor)
- Pdcd10 (programmed cell death 10)
- Ptpn5 (protein tyrosine phosphatase, non-receptor type 5)
- Rac2 (Rac family small GTPase 2)
- Rac3 (Rac family small GTPase 3)
- Rhoa (ras homolog family member A)
- Rhobtb1 (Rho-related BTB domain containing 1)
- Rhobtb2 (Rho-related BTB domain containing 2)
- Rhoc (ras homolog family member C)
- Rhof (ras homolog family member F (in filopodia))
- Rhog (ras homolog family member G)
- Rhoh (ras homolog family member H)
- Rhoj (ras homolog family member J)
- Rhoq (ras homolog family member Q)
- Rhou (ras homolog family member U)
- Rhov (ras homolog family member V)
- Rnd1 (Rho family GTPase 1)
- Rnd2 (Rho family GTPase 2)
- Rnd3 (Rho family GTPase 3)
- Sack1f (scaffolding CK1 anchoring protein F)
- Sack1g (scaffolding CK1 anchoring protein G)
- Scrib (scribbled planar cell polarity)
- Spred3 (sprouty-related EVH1 domain containing 3)
- Trim12a (tripartite motif-containing 12A)
- Trim30b (tripartite motif-containing 30B)

Genes annotated directly: enables, IBA; ISO (18):
- Axin2 (axin 2)
- Camk2n1 (calcium/calmodulin-dependent protein kinase II inhibitor 1)
- Dlg1 (discs large MAGUK scaffold protein 1)
- Dlg4 (discs large MAGUK scaffold protein 4)
- Inka1 (inka box actin regulator 1)
- Itgb1 (integrin beta 1 (fibronectin receptor beta))
- Itgb2 (integrin beta 2)
- Itgb2l (integrin beta 2-like)
- Lrrc7 (leucine rich repeat containing 7)
- Prkab2 (protein kinase, AMP-activated, beta 2 non-catalytic subunit)
- Prkag2 (protein kinase, AMP-activated, gamma 2 non-catalytic subunit)
- Ptpn2 (protein tyrosine phosphatase, non-receptor type 2)
- Sack1c (scaffolding CK1 anchoring protein C)
- Trim12c (tripartite motif-containing 12C)
- Trim30a (tripartite motif-containing 30A)
- Trim30c (tripartite motif-containing 30C)
- Trim30d (tripartite motif-containing 30D)
- Trim5 (tripartite motif-containing 5)

Genes annotated directly: enables, IBA; ISO; IEA (5):
Camk2n2, Prkag1, Rac1, Actb, Prkab1

Genes annotated directly: enables, ISS; IEA; ISO (12):
Casp9, Cdk5rap2, Faf1, Firrm, Gdf3, Jak2, Jtb, Kif11, Mapk8ip2, Nek6, Nek9, Tnip2

Genes annotated directly: enables, IEA (9):
- Ccny (cyclin Y)
- Ccnyl1 (cyclin Y-like 1)
- Cnppd1 (cyclin Pas1/PHO80 domain containing 1)
- Grin2b (glutamate receptor, ionotropic, NMDA2B (epsilon 2))
- Map3k7 (mitogen-activated protein kinase kinase kinase 7)
- Ppp1r12b (protein phosphatase 1, regulatory subunit 12B)
- Ppp1r12c (protein phosphatase 1, regulatory subunit 12C)
- Spdye4b (speedy/RINGO cell cycle regulator family, member E4B)
- Spdye4c (speedy/RINGO cell cycle regulator family, member E4C)

Genes annotated directly: enables, IBA; IEA; ISO (10):
- Ptpn1 (protein tyrosine phosphatase, non-receptor type 1)
- Sack1e (scaffolding CK1 anchoring protein E)
- Prkag3 (protein kinase, AMP-activated, gamma 3 non-catalytic subunit)
- Inka2 (inka box actin regulator 2)
- Stap1 (signal transducing adaptor family member 1)
- Bora (bora, aurora kinase A activator)
- Sack1h (scaffolding CK1 anchoring protein H)
- Dnaja3 (DnaJ heat shock protein family (Hsp40) member A3)
- Cacul1 (CDK2 associated, cullin domain 1)
- Sack1d (scaffolding CK1 anchoring protein D)

Genes annotated directly: enables, ISS; ISO (5):
- Adcy6 (adenylate cyclase 6)
- Nod2 (nucleotide-binding oligomerization domain containing 2)
- Smim26 (small integral membrane protein 26)
- Srcin1 (SRC kinase signaling inhibitor 1)
- Tfpt (TCF3 (E2A) fusion partner)

Further genes annotated to more specific terms (263):
Dok2, Ccdc88a, Tpr, Tcf3, Atn1, Sh2b1, Map4k2, Clasp2, Cdc6, Sh2b3, Trim8, Prkd1, Appl1, Fiz1, Gfral, Pkn1, Arrb1, Crk, Angpt2, Marcks, Tnip1, Igbp1, Hdac9, Lrp1, Sirt1,
Sgk1, Prr7, Prkd2, Naip6, Tiam1, Crkl, Tjp2, Ldb3, Map3k11, Ace, Trp53, Rara, Pea15a, Kif2a, Dusp2, Pawr, Prkcsh, Cask, Vhl, Cass4, Prkar1a, Gtf2i, Akt2, Csk, Adam9,
Adcy4, Dock4, Slc12a1, Srsf2, Naip2, Psg22, Akap11, Cadm4, Nck1, Mapk14, Plcb4, Lmnb1, Frs3, Gja1, Vim, Ptafr, Dusp10, Mapk8, Pitpnm1, Prkar1b, Mapre1, Alkal1, Rasa1, Prkcb, Cdh1,
Atf7, Cab39, Slc22a8, Tgfbr2, Ripk3, Dazap2, Akt3, Dusp22, Zpr1, Phyhip, Ankrd2, Acvr1, Mapk9, Dusp16, Tab1, Pkia, Pkp2, Sh2b2, Ceacam20, Shc4, Cblc, Tdg, Nck2, Bmpr2, Dact2,
Gab2, Raf1, Ror2, Epha4, Irs4, Arhgef16, Nrg1, Mst1, Arrb2, Copb2, Pja2, Nrtn, Rnf41, Ntrk2, Gdnf, Braf, Pld2, Dusp19, C1qbp, Mapkapk2, Stau2, Mapk7, Sox9, Srsf1, Naip7,
Pde3b, Pcna, Bace1, Twf2, Fcer1g, Naip1, Socs5, Add3, Cpne3, Rbck1, Tradd, Anxa5, Dixdc1, Fnta, Dnm3, Dact1, Stk38, Angpt1, Grb14, Prmt1, Casq2, Fez1, Dusp4, Ceacam10, Ppp5c,
Pitpnm3, Nos1ap, Ugt1a7c, Pick1, Gpx1, Rack1, Ppara, Ptpn14, Nfatc1, Sh2d3c, Ezr, Shc2, Mcrs1, Ppef2, Dnm1l, Hes1, Nedd9, Ptprf, Nell1, Prkg1, Mad2l2, Kcnq1, Ppm1d, Myoc, Mapre3,
Cd247, Prkar2a, Flt3l, Cavin3, Rasgrf1, Frs2, Dscam, Slc12a4, Shc1, Naip5, Dact3, Slc12a3, Itgax, Dnajb2, Ywhag, Tgif1, Map2k4, Bank1, Il1rap, Top2a, Pin1rt1, Pink1, Itgb3, Erbb2, Trib2,
Dgkq, Ksr2, Ripk1, Tirap, Gp6, Xiap, Cavin2, Pin1, Artn, Mical2, Pspn, Marveld3, Trim72, Sirpa, Nell2, Elmo2, Bcl10, Trem2, Dsp, Pdlim5, Glrx3, Plek, Smo, Eif3a, Acp4,
Git1, Ugt1a8, Spag9, Mapkapk5, Mapk8ip3, Hsp90aa1, Grm5, Shc3, Cdh5, Alkal2, Gch1, Rps6ka1, Lrp4, Tob1, Pitpnm2, Dusp1, Kif5b, Ptk2b, Khdrbs1, Nox4, Nbr1, Mapkapk3, Traf6, Rab13, Itgav,
Gas6, Rnf13, Srsf5, Prkch, Taok2, Prkg2, Ugt1a9, Hyal2, Ptpn22, Flna, Pik3r2, Sdc4, Angpt4

Identifier: GO:0019901
Parent terms: is a kinase binding
Child terms with annotated genes: protein kinase C binding (61); JUN kinase binding (17); mitogen-activated protein kinase kinase binding (20); mitogen-activated protein kinase kinase kinase binding (27); protein kinase A catalytic subunit binding (16); protein kinase B binding (17); 3-phosphoinositide-dependent protein kinase binding (3); mitogen-activated protein kinase binding (41); protein serine/threonine kinase binding (49); protein tyrosine kinase binding (134)
